# Human papillomavirus type 13 E2 (gene: E2)

Organism: Homo sapiens
Source: Enrichr library Virus-Host PPI P-HIPSTer 2020
Set type: human proteins that interact, or are predicted to interact, with a virus or viral protein
Resource: http://phipster.org/

Genes (57):
- CD8A (CD8 subunit alpha)
- RPL24 (ribosomal protein L24)
- SRC (SRC proto-oncogene, non-receptor tyrosine kinase)
- CTNNB1 (catenin beta 1)
- BRD4 (bromodomain containing 4)
- TARS1 (threonyl-tRNA synthetase 1)
- TRIB3 (tribbles pseudokinase 3)
- SBDS (SBDS ribosome maturation factor)
- HNRNPA3 (heterogeneous nuclear ribonucleoprotein A3)
- SRSF2 (serine and arginine rich splicing factor 2)
- SUMO2 (small ubiquitin like modifier 2)
- BAG3 (BAG cochaperone 3)
- HSPA4 (heat shock protein family A (Hsp70) member 4)
- RBMXL3 (RBMX like 3)
- CSNK2A1 (casein kinase 2 alpha 1)
- TERT (telomerase reverse transcriptase)
- PTBP1 (polypyrimidine tract binding protein 1)
- EFTUD2 (elongation factor Tu GTP binding domain containing 2)
- BICC1 (BicC family RNA binding protein 1)
- ARHGEF4 (Rho guanine nucleotide exchange factor 4)
- BRDT (bromodomain testis associated)
- TP53 (tumor protein p53)
- EP300 (EP300 lysine acetyltransferase)
- STAT1 (signal transducer and activator of transcription 1)
- APP (amyloid beta precursor protein)
- ESR1 (estrogen receptor 1)
- SYVN1 (synoviolin 1)
- ELAVL1 (ELAV like RNA binding protein 1)
- ITGA4 (integrin subunit alpha 4)
- VCAM1 (vascular cell adhesion molecule 1)
- ATM (ATM serine/threonine kinase)
- GSK3B (glycogen synthase kinase 3 beta)
- SRSF5 (serine and arginine rich splicing factor 5)
- MSN (moesin)
- NCBP1 (nuclear cap binding protein subunit 1)
- TRIM28 (tripartite motif containing 28)
- GRB2 (growth factor receptor bound protein 2)
- SYNCRIP (synaptotagmin binding cytoplasmic RNA interacting protein)
- UBD (ubiquitin like modifier D)
- LRRK2 (leucine rich repeat kinase 2)
- RBM27 (RNA binding motif protein 27)
- CELF6 (CUGBP Elav-like family member 6)
- GART (phosphoribosylglycinamide formyltransferase, phosphoribosylglycinamide synthetase, phosphoribosylaminoimidazole synthetase)
- B2M (beta-2-microglobulin)
- TRAF6 (TNF receptor associated factor 6)
- U2AF2 (U2 small nuclear RNA auxiliary factor 2)
- HNRNPM (heterogeneous nuclear ribonucleoprotein M)
- FN1 (fibronectin 1)
- CDK2 (cyclin dependent kinase 2)
- VARS1 (valyl-tRNA synthetase 1)
- HSP90AA1 (heat shock protein 90 alpha family class A member 1)
- STAT3 (signal transducer and activator of transcription 3)
- EGFR (epidermal growth factor receptor)
- NPM1 (nucleophosmin 1)
- SUPT5H (SPT5 homolog, DSIF elongation factor subunit)
- BRCA1 (BRCA1 DNA repair associated)
- PFAS (phosphoribosylformylglycinamidine synthase)
